male genitalia development
Macaca mulatta, Gene Ontology annotations

The process whose specific outcome is the progression of the male genitalia over time, from its formation to the mature structure.

Identifier: GO:0030539
Synonyms: male genital development
Parent terms: is a genitalia development; is a reproductive system development; part of male sex differentiation
Aspect: biological process
Evidence codes: IEA electronic annotation

Genes annotated directly (1):
- TBX3 (T-box transcription factor 3): involved in, IEA
